Organism: Arabidopsis thaliana
Source: Gene Ontology annotations
Aspect: biological process
Evidence codes: IEA electronic annotation

Genes annotated directly: involved in, IEA (5):
SPK1, GDI1, REP, GDI, GDI2

Further genes annotated to more specific terms (8):
UBP10, BRIZ1, AT1G62450, UBP11, BRIZ2, UBP9, AT1G12070, SCN1

GO term: small GTPase-mediated signal transduction
An intracellular signaling cassette in which a small monomeric GTPase relays a signal.
Identifier: GO:0007264
Synonyms: small GTPase mediated signal transduction
Parent terms: is a intracellular signaling cassette
Child terms with annotated genes: Ras protein signal transduction (5); Rho protein signal transduction (3)
